ABC-type sterol transporter activity
Sus scrofa, Gene Ontology annotations

Enables the transfer of a solute or solutes from one side of a membrane to the other according to the reaction: ATP + H2O + sterol(in) = ADP + phosphate + sterol(out).

Identifier: GO:0034041
Parent terms: is a ATPase-coupled lipid transmembrane transporter activity; is a ABC-type transporter activity
Aspect: molecular function
Evidence codes: IBA biological aspect of ancestor; IEA electronic annotation

Genes annotated directly (2):
- ABCG1 (ATP binding cassette subfamily G member 1): enables, IBA; IEA
- ABCG4 (ATP binding cassette subfamily G member 4): enables, IEA
